Organism: Candida albicans SC5314
Source: Gene Ontology annotations
Aspect: cellular component
Evidence codes: IEA electronic annotation

Genes annotated directly (1):
- ACF2 (Acf2p): located in, IEA

GO term: ascus epiplasm
Ascus cytoplasm that is not packaged into ascospores.
Identifier: GO:0072324
Parent terms: is a cellular anatomical structure
